Disease: Mismatch Repair Cancer Syndrome 4
Species: Homo sapiens
Database: Rat Genome Database disease ontology annotations
Identifier: DOID:9003685
Synonyms: MMRCS4
Parent terms: is a mismatch repair cancer syndrome
Evidence codes: IAGP association of genotype and phenotype

Genes annotated directly (1):
- PMS2 (PMS1 homolog 2, mismatch repair system component): IAGP from ClinVar; IAGP from OMIM; IAGP from ClinVar PMID:10763829; 27 more
